# Rora (RAR-related orphan receptor alpha) (part 2 of 2)

Organism: Mus musculus
Source: TFLink, small- and large-scale evidence

Targets, continued:
Med18, Rhoq, Dync2i1, Efr3a, Slc17a3, Ncf4, Ift70a2, Sys1, Zfp281, Ggta1, Cbx5, Snw1, Cenpe, Clybl, Pde1a, Msmo1, Usp5, Fbxo47, Fbxo11, Ffar2, Crtc2, Adk, Sh2b1, Dnm3, Slc35e2,
Oxa1l, Adprs, Pik3r5, H2-T24, Ca8, Pm20d1, Mtus1, Cox16, St6galnac6, Ccdc47, Gstp3, Pank4, Ifitm2, Kif22, Psmd1, Trim30b, Fance, Il23a, Dcaf8, Pigs, Gnai2, Rbm26, Ppme1, Zfp385b, Neu2,
Ambp, Icos, Creb3, Dcakd, Bri3, Abca4, Tfg, Ramacl, Spry1, Tmem38a, Mavs, Xkr9, Pum1, Phip, Ifit1, Efnb1, Ap1ar, Lypla2, Fkbp5, Rpl15, Smim12, Manbal, Mzt2, Cyb5r1, Thg1l,
Cyth4, Nfib, Trim30d, Synj1, Klhdc8b, Ugt2b1, Naa12, Cep112, Tspan12, Zscan22, Gng7, Agmo, Abi1, Ift27, Yipf5, Zfp64, Mat2b, Ppp1r12b, Kat7, Nsun6, Retsat, Slc10a6, Gm20521, Flywch1, Tstd1,
Mageb3, Inip, Rab14, Ca14, Gpatch3, Pop4, Cpox, Tomm40, Eif3f, Tmed7, P2ry12, Cited2, Adra1b, 1700102P08Rik, Map4k2, Oasl1, Gorasp2, Hgh1, Rnaseh2c, Mpp1, Esyt2, Nherf2, Afg1l, Arhgap15, Cd28,
Pik3r6, Slc27a2, Synj2bp, Ccdc62, Kif9, Dclre1a, Rps6kb1, Ms4a4c, Ly6g6d, Atp6v0a2, Eef1akmt1, Zfp558, Cndp2, Susd1, Arrdc3, Zfp617, Zfp748, Insig2, Zbtb44, Glb1, Cyp4f16, Eci1, Ankrd24, Polr2h, Egln2,
Cox7a1, Faap20, Zscan20, Rps6kb2, Nsd3, Igfals, Anks4b, Mepce, Sfswap, Cyp2c50, Klhl21, Sec22c, Atp6v1d, Tmem140, Tsc22d2, Tgds, Csf2rb, Mrm2, Slc25a51, Pcmtd2, Itgb2, Zscan29, Gm49948, Ubr5, Snf8,
Lss, Stt3a, Rmi1, Rarg, Cx3cr1, Ddx42, Adss2, Akr1b7, Ccnl1, Pnpt1, Pmm2, Fbxo45, Eif3h, Ikbkg, Psme4, Bag3, Rpl37a, Fgd6, Ca5a, Zfc3h1, Ift70b, Uck1, Gm20390, Srsf10, Cops3,
Fbxo28, Scrt2, Hyou1, Pitpnm1, Clasp1, 2410002F23Rik, Ache, Gins3, Foxred1, Atm, Tnrc6a, Etfa, Ubc, Fam204a, Hcfc1r1, Kyat3, Ddx54, Slc45a3, Siah2, Mgst1, C2cd3, Spata6l, Ptcd1, Gm20547, Ugt1a5,
Slc38a3, Xndc1, Aamp, Homez, Ndufs6, Pnrc1, Usp53, Mcph1, Creb3l3, Cep41, St7l, Trim41, Sp1, Msl1, Prodh2, Ahsg, Sh2b2, Slc35a5, Prps1, Dock9, Adamtsl5, Ermp1, Slc30a5, Cnot12, Ptrh2,
Septin2, Zswim8, Trio, 1810062G17Rik, Eif3j1, Aldh9a1, Eno1, Cped1, 9430015G10Rik, Rilp, Inpp5e, Ccdc15, Ung, Rpl18, Ube4b, Crebzf, Cd164, Tlr3, Arhgef10l, Atxn3, Crebrf, Lyst, Lrrc47, Rrm1, Lrrc51,
Sult5a1, Fbxo36, Cnp, Cnih4, Zfp384, Tstd3, Fyco1, Manf, Zbtb48, Rlf, Fcgr1, Mmp11, Nip7, Braf, Cttnbp2nl, Senp8, Exd1, Mbnl1, Calu, Ift70a1, Repin1, Tnk2, Pmf1, Gata6, Map3k3,
Rfx5, Hpn, Rps19bp1, Ttll9, Atf1, Ppp2r2d, Arhgap22, Sergef, Dmac2, Gskip, Sntb1, Dapk1, Dctn2, Raf1, Tprkb, Cntrob, Uba7, Relt, Metap1, Cyp2c39, Furin, Prdx6, Amer1, Pde4d, Por,
Trim46, Ap2b1, Chst12, Golga1, Them7, Dusp13, Ift46, Cyp2c29, Rhoa, Aldoa, Ifi27, Calm2, Bach2, Fetub, Bard1, Phf12, Naca, Zfpl1, Cks2, Iqgap1, Vnn3, Accs, Rps11, Mis18bp1, Ergic3,
Tert, Prkcsh, Nme2, Cbs, Fpgs, Stk11, Efcab11, Gosr2, Sfxn4, Erg28, Rps6, Mrpl38, Scamp3, Arpin, Smim19, Cyp7a1, Arl8b, Add3, Rrs1, Pck1, Dcaf1, Abcf2, Ogfod2, Nmt1, Stub1,
Ilf3, Tmcc3, Gale, Wdr24, Cnmd, Lpcat3, Dpm1, Anapc5, Plekhm3, Lcorl, Vps18, Stard3, Necap2, Tcim, Pcsk7, Actr1a, Acot12, Nucb1, Ifitm6, F9, Luc7l2, Nol10, St6galnac2, Dmpk, Sucla2,
Alkbh3, Neurl2, Vps28, Ctc1, Card10, Mrps35, Arl6ip1, Camkmt, Fam8a1, Nol6, Necab1, Sult2a8, Hnrnpul1, Ints10, Necab2, Nrros, H2-Q7, Blcap, Cpsf4, Slc38a10, Cd82, Mrpl37, Rbm43, Rps13, Gm11168,
Arhgap4, Zmynd12, Scn1a, Mrpl51, Hspb1, Pdap1, Psmb4, Ctnnd1, Pik3r1, Oxsm, Pip5k1c, Copg1, Hsbp1, Ncaph, Rrn3, Cluh, Nr1i2, Mfsd1, Tmx4, Gm826, Dhcr7, Baz1a, Pik3cg, H2-Ob, Hcls1,
Arhgap27, Atp5pb, Galnt11, Zfp608, Gmfg, Rassf7, Itsn1, Aamdc, Sf3a3, Ift22, Ndufs8, Snx27, P3h1, Smad4, Per1, Aph1a, Fubp1, Lzts2, Eif1, Syk, Spata2, Cad, Clic1, Inpp5a, Fmo5,
Bahcc1, B9d2, Atp5mk, Rin2, Tapbp, Wdr1, Cc2d2a, Sirt4, Nostrin, Ppp1r11, Atg4d, Lsm2, C1qc, Piezo1, Isg20l2, Fv1, Polr2j, Actr8, Mrpl32, H2bc9, Tmem11, Bcl2a1d, Calm1, Gtf3c4, Cactin,
Pgm1, Hacd3, Gpr107, Etfdh, Spp2, Shld1, Fam3c, Tfcp2, Itfg1, Mx2, Sema3b, Phlpp1, Ipo7, Zkscan6, Borcs7, Gimap6, Gpt, Cfhr1, Nek9, Ptprf, Lrrc56, Trub1, Higd1a, Gm10715, Exosc1,
Cfap61, Serpinb9, Rtn4, F2, Yipf2, Slain2, Ccng2, Lrrc8a, Dpep2, Alkbh7, Paxbp1, Aatk, Dennd4b, Kmt2b, Camk2d, Ptdss2, H2bc12, As3mt, D16Ertd472e, Exosc2, Abcb11, Ywhab, Aif1, Uqcc6, Zdhhc16,
Ppp1r35, Sgip1, Rhobtb1, Dpm2, Irgm1, Lin7c, Snrpd3, Atxn1l, Gnmt, Rbks, Trem3, Cbx1, Ifnar1, Klhl20, Pym1, Bnip3l, Rnf216, Nme1, Actr6, Plpp3, Cnn3, Csnk2b, Ralb, Cog8, Adm,
Mus81, Taf5, Dnajc5, Marveld1, Nlrp12, Zfp658, Anpep, Zfp712, H2ac4, Mrpl30, Tob1, Cd300lf, Rpl32, Anxa4, Mmp21, Msrb1, Gna14, Dgcr6, Ttc39d, Prkrip1, Ppwd1, Gm12185, Fam220a, Ddx52, Ubac1,
Ttc1, Yars1, Hnrnpul2, Camk2n1, Amy1, Dbnl, Cep128, Surf2, Cep170b, Hnrnpa0, Zfp809, Mon1b, Trmt44, Commd5, Jmy, 4921504E06Rik, Rfxank, Map3k12, Slc6a12, Cimip5, Abhd16a, Mpv17, Cenpq, Tars2, Pan2,
Vps11, Zwilch, Cep250, Galk2, Il18bp, Ccdc127, Samd8, Rarres2, Tmem238, Mtnd4, Acsf2, Rnf31, Lipc, Acp2, Stx18, Rubcnl, Brd8, Chic2, Soat1, Sf3b1, Chac2, Sectm1b, Gga1, Mindy2, Spdye4b,
Rap1gap, Cdkl3, Tcerg1, Ifi35, Rps16, Zdhhc14, Cbfb, Mettl14, 1700113H08Rik, Sf3b3, Zfp933, Alkbh1, Mindy3, Msto1, Samhd1, Mrap, Zdhhc18, Stat3, Pald1, Prxl2a, Myl12a, Rb1cc1, Slc37a4, Izumo4, Gorab,
Fbxo3, Nme6, Dhx35, Mtarc1, Kbtbd4, Nfu1, Btbd9, Polr1b, Khsrp, Csf1, Slc9a8, Tlcd4, Klhdc7a, Zc3h18, Sirt5, Pid1, Ppp6c, Fignl1, Vgll4, Gatd3a, Slc45a4, Kntc1, Gtf2h4, Dmwd, Phb2,
Prdx5, Slc7a2, Cdk5rap1, Gpank1, Zmiz2, Trp53i13, Mical2, Psen2, Fnbp1l, Dusp6, Topors, Arf2, Qdpr, Rmc1, Rad9b, Ctdsp2, Casp2, Pik3cd, Slc19a2, Cdv3, Srcap, Zmynd15, Mapk7, Cenpo, Map9,
Xpc, C2cd2l, 2010315B03Rik, Cth, Cnksr1, Zbed6, Fbxo8, Pnkp, Ints14, Rnd3, Errfi1, Usp33, Tmem87a, Pon3, Trp53, Zfand3, P2ry14, Znhit3, Chchd6, Mapk1ip1l, Gcdh, Usp9x, Rab23, Zfp429, Cyp4f14,
Dcun1d1, Clic4, Pik3ap1, Gm28044, Ldb1, Stat5b, Gfm2, Mrps31, Rwdd1, Snapc3, Bcat2, Trim7, 4833439L19Rik, Sos1, Mtmr10, Ugt2a3, Wipf1, H2-T23, Rpl35a, 2700049A03Rik, Rps23, Polr3c, Slc36a1, Ccnd1, Taf15,
Dnajc19, Hal, Psmd3, Mettl4, Afm, Dynlt4, Jun, Ifitm3, Stard13, Eef1b2, Mis18a, Arl3, Mpzl3, Slc27a4, Ripk1, Rreb1, Fbxw17, Fbp1, Med24, Tcea1, Pnpla6, Zfp597, Polr3a, Xpo6, Cyb5rl,
Farp2, Podn, Slc2a2, Calr3, Ap2m1, Ube2d3, Usp46, Fbxo38, Rsad1, Smc3, Lman2l, Nfkbiz, Rab17, Daam1, Anxa5, AI182371, Tyw1, Ivns1abp, Mbl2, Fyttd1, Pank2, Adck1, Tm4sf4, Ppp3cb, Ppip5k1,
Ralgds, Spic, Ier3, Ccdc162, Hdhd5, Prepl, Slc27a1, Parp2, Kat8, Zfp729a, Rars2, Gm6034, Utp25, Clec4a2, Trappc8, Ssu72, Rad1, H2-Q10, Myo5b, Zfp759, Birc5, Proca1, Lyrm4, R3hcc1l, Slc39a1,
Armc5, Ppp1cb, Fbf1, Apoc1, Micos13, Mcm7, Chpf2, Man2c1, Capn10, Atg101, Smpdl3a, Bend6, Desi1, Atp10d, Luc7l3, Zfp773, Haus4, Cebpa, Zfp995, Fan1, Slc13a4, Ttpa, Evi2a, Cc2d1a, Hgfac,
Fastkd1, Hmgcl, Ern1, Zfp369, Ccnd3, Asah1, Mx1, Ercc3, Gltpd2, Fhip1b, Trmt1, Nfyc, Troap, Spns2, Glb1l, Gpkow, Parg, Wsb2, Casp8, Slc18b1, Mef2c, Entpd6, Kifc5b, Abhd4, N4bp2,
Nod2, Mnt, Isoc2b, Gabpa, Ddit3, Entpd8, Usp45, Matcap1, Ube2i, Cdkn2d, Ublcp1, Slc39a7, Rab21, Cuedc2, Gpbp1, Tprg1l, Dynlt2b, Cnot1, Ppp2ca, Tnks2, Polr1h, Dhrs3, Rpl4, Specc1l, Agtpbp1,
Hmgb2, Ube2c, Ddx27, Usf1, Cldn12, Chd2, Polr1has, Cdipt, Zfp874b, Snupn, Smlr1, Bivm, Prpf38b, Wdr4, Top2a, Gmppa, Ubqln1, Mmp14, Cd46, Nup35, Pygl, Acsm5, Zfr, Zfp668, Arl1,
Tmc3, Aplf, Cish, Rbms1, Zmym2, Sgta, Evi2b, Arfgap2, 4933424G06Rik, Spin1, Ptp4a2, Nceh1, Myo10, Trmt10c, Sh3bp5l, Cd1d1, Zfp219, Snai2, Ugt2b5, Mpc2, Bbs1, Eif4e, Nolc1, Ddx17, Macf1,
Pcsk4, Nfkb1, Msi2, Nradd, Nans, Ptgr2, Slc15a4, Sec61b, Alkbh4, Lrpprc, Ndufs4, Btc, Mcrs1, Zzz3, Cep19, Abca8b, Omd, Adprhl1, Glud1, Pdcd6ip, Chchd4, Trappc1, Lrp1, Hepacam2, Mdc1,
1110004F10Rik, Pacrg, Nck2, Ppif, Ppm1d, Krt4, Arl11, Cox6c, Nol8, Ric8a, Prkar1b, Pgp, Pelo, Stat6, Dhx29, Thap2, Arl5b, Elp6, Nelfa, Ssr2, Sdhaf3, Fbxo31, Il17rc, Mgat5, Cdk7,
Ccdc18, Haus6, Snx1, Rhof, Acaa2, Trp53inp1, Elovl5, Psmb8, Arid1a, Arsg, C3, Klhdc8a, Sdsl, Atr, Gbp8, Atp8a1, Timm10, Slmap, Zscan25, Srr, Ephx1, Ly6g2, 3110070M22Rik, Crat, Entpd5,
Lemd3, Nucks1, Nop14, Hsd17b2, Pcf11, Dcaf10, Larp1b, Rad51, Brca1, Sema4g, Klb, A130057D12Rik, Rpf2, Pcbp4, Asxl1, D3Ertd751e, Tsnax, Mcm10, Cox19, Nedd4l, Psmc3ip, Psmb9, Tollip, Il6st, Kif20a,
Cops5, Nfatc3, Aldh3b1, Cp, Ghr, Cerkl, Gm7008, Dcp1a, Ccdc191, Dnal4, Spata2l, Naa15, Dop1b, Nck1, Uevld, Sra1, Dcaf6, 4930513O06Rik, Yes1, Pex16, Phf11, Dctn1, Cyp2c54, Nudt1, Serpina6,
Ankrd13c, Got2, Thap1, Cyfip2, Srpra, Hnrnpll, Gm28041, L2hgdh, Alg9, Frg1, Gm10563, Naa35, Gata4, Trappc11, Atp5mc2, Smpd5, Il1a, Dusp19, Fancl, Rab11a, Tmem98, Faap24, Gatad2b, Ifit2, Ap3m1,
Gfra1, Smim8, Cyp8b1, Chd8, Ist1, Med31, Hdlbp, Grb14, Stap2, Hnrnpc, Mrps18c, Slc37a3, Psma5, Plin2, Nphp3, Ubxn1, Rbl2, Kdm5a, Gps2, A630076J17Rik, Dsc2, Lpin3, Dnai7, Zfp143, Fam149b,
Tmem229b, Rnf8, Rpl24, Svil, Als2, Tnfrsf21, Kmt5c, Lcp2, Armc7, Palld, Gm10717, Pten, Vps4b, Ten1, Mospd3, Grk4, Nmbr, Emg1, Nkiras1, Cyp1a2, Sod2, Zfp36l2, Trnt1, Steap3, Atp5po,
Pxylp1, Axin1, Mkrn3, Cpeb3, Arcn1, Capzb, Dimt1, Dctn4, Styxl1, Setmar, Smn1, Stimate, Il1r2, Ubl7, Fam174c, Knl1, Steap2, Rtf2, Ndufa7, Ubr4, Arhgap18, Syt12, Fign, Ccdc137, Mlxipl,
Ppan, Hjv, Mipol1, Ergic2, Bche, Herc4, Chmp7, Cfap54, Zc3h7a, St6galnac4, Ergic1, Aadac, Tinf2, Sec24a, Socs1, Ttc27, Eloc, Bcl9, Ap3s2, Tcf7l2, Agxt, Decr1, Mafg, Pink1, Asgr1,
Mrpl18, Kif21b, Tpgs1, Lrrc61, Tpr, Gsk3a, Txnl4a, Fnbp4, Sec16b, Acmsd, Edc4, Icam1, Slc25a27, Jade1, Zfp12, Wdr75, Mttp, Lamb1, Kat2b, Tpt1, Ing3, Kctd5, Chrna4, Cdc16, Urad,
Rab5a, Plcxd2, Ptcd3, Ddx47, Rps21, Zfp738, Eprs1, Hdac10, Serpina1c, Med17, Kdm4c, Gmeb1, Arfgap1, Dnaja3, Ptk2b, Ppp2r5c, Nampt, Mrpl48, Arap1, Btbd8, Srrm2, Ssbp3, Haao, Zfp36l1, Klhl24,
Ttc8, Shq1, Mpzl2, Rpl29, Ckap2l, Hic2, Coq8b, Plcg1, Dgkz, Wdr36, Cct6b, Psmd7, Immt, Rpl28, Psmd8, Ankrd16, Il15ra, Tbc1d31, Zfp606, Hk3, Galc, Sqle, Hinfp, Aggf1, Camta1,
Vmp1, Zdhhc7, Vps9d1, Gjb1, Cfhr2, Atp5me, Lrrc46, Uckl1, Krtcap2, Tor1aip2, Men1, Slc39a8, Dhrs7b, Ncf1, Fbxl6, Hdac5, Ctsd, Slc25a13, Serpina10, Pard3, Cald1, Dsp, Kdm1a, Smg8, Tmx3,
Lims1, Mrps28, Mycl, Wdr38, Top1, Fyn, Trim35, Acsm1, Zw10, Gzf1, Pip5k1a, Armh1, Fgd2, Hnf4a, Rexo4, Vps26b, Pinlyp, Zfp612, Dpm3, Wdr11, Rpl6, Thbs1, G2e3, Nup42, Crygn,
Snx4, Apmap, Btrc, A830005F24Rik, Map2k7, Creld1, Hmgxb3, Ctdnep1, C1ra, Ambra1, Zswim3, Meak7, Sf1, Jmjd8, Clpp, Tmem144, Akap1, Eif2s3y, Gmeb2, Coxfa4, Cxxc1, H2ac13, Pigm, Nono, Birc3,
Tox4, Lpxn, Ccnk, Nr6a1, Fam13b, Rtl9, Lrtm1, Nedd4, Card19, Slc10a2, Cdk9, H2-K1, Socs2, Srd5a3, Rpf1, Atad5, Stk38, Crebl2, Cyp2c70, Ubr2, Serbp1, Tfeb, Xrcc4, Dbil5, Exph5,
Rnf20, Ndufa5, Slk, Mpzl1, Txlng, Atp6v0b, Dpcd, Trir, Atg14, Ankrd10, Rtp3, Ctnnbl1, Larp1, Jpt1, Mipep, Slc35a3, Rassf6, Psmb3, Fcgr2b, Ilf2, Gbp7, Rrp9, Kank2, Ufl1, Baz2b,
H2-T22, Derl1, Hao1, Chordc1, Glul, Isg20, Gtf2b, Gemin4, Xrcc1, Prkab2, Gba2, Adgrf1, Slc39a13, Dusp1, Tmem64, Batf2, Tmem59, Col23a1, Snx14, Naglu, Dapp1, Dph2, Rgl2, Tcp11l2, Ugt1a6a,
Ykt6, Zfp236, Cyp2c23, Gm28043, Fancm, Zdhhc17, Ccdc9, Six5, S100pbp, Hsd11b1, Hs3st3b1, Slc35a4, Cst3, Mthfs, Tkt, Hdgfl2, Brme1, Lasp1, Cd300a, Gid8, Cdca2, Ap2s1, Lctl, Mmp12, H2ac22,
Sh3yl1, Casp8ap2, Ppm1l, Cstf2t, Neurl4, Cwc25, Dph1, Akirin2, Uqcc5, Pgghg, Appl2, Ap1g2, Gstm4, Bag6, Hrg, Erh, Prodh, Rmnd5a, Edrf1, Prr14l, Spop, Nudt7, Pex11b, Ctdspl2, Tmem18,
Mtrf1l, Uspl1, Atp5f1b, Tmem167b, Vmn1r4, Aadat, Apobec1, Dnajc24, Rrp1, Rbmx, Nags, Lca5l, Pxn, Iscu, Tlr9, Amacr, Wdr12, Cspp1, Strip1, Pip4p2, Csnk1g1, Ebp, BC025920, Mrpl55, Rgn,
Crlf2, Ogdh, Ap5s1, Asph, Whr1, Map4k1, Leo1, Tlcd1, Mprip, Mtnd1, Pias2, Naa50, Atrnl1, Sarnp, Stxbp3, Usp2, Ccser2, Epha2, Hsd17b10, Ccp110, Mplkip, Svip, Kcnq3, Utp23, Kif3b,
Kdg4, A530016L24Rik, Snrpe, Rpusd2, Xdh, Atg9a, Rilpl1, Cnpy3, Ola1, C9, Dok3, Edem2, Erap1, Desi2, Nsrp1, Pik3r2, Ubxn4, Lrig2, Arsa, Dag1, Ppih, Rin3, Zbtb7b, Dnase2a, Nup85,
Zfp691, Dhps, Slco2b1, Pacc1, Strada, Zfpm1, Pask, Timd4, Gpatch2l, Gtpbp8, Lysmd3, Trim56, Hivep1, Rpl3, Rplp1, Trib1, Fndc3a, Tmem129, Tagap, Stk11ip, Npas2, Hp, Rab7, Trpc4ap, Arl4a,
Sema4a, Slc15a3, Enox2, Madd, Clcn4, Smarcal1, Ushbp1, Hdac4, Acsm3, Numbl, Ankrd2, H2az2, Slc16a11, Prmt5, Noct, Fbxw2, Adar, Selenof, Acadsb, Tns1, 2610021A01Rik, Hpx, Gabarapl1, Id2, Atxn2l,
Suds3, Cdk5rap2, Nisch, Klhl12, Uchl3, Plekha6, Rnf121, Stau1, Poll, Usp16, Vps25, Sco1, Akt2, Slc25a39, Pspc1, Vps54, Ccdc146, Sort1, Dtwd2, Tbc1d13, Gstz1, Zfp106, Cyb5d1, Cfap300, Ndufaf1,
Pex11g, Tmem184b, Thumpd3, Ppp1r3e, Lsm11, Atg12, Chtop, Llgl2, Ndufs5, Cercam, Met, Pnpla7, Eef1e1, Slc66a2, Ddx24, Otulin, Gpcpd1, Arhgef18, Flad1, Wdfy2, Zup1, Arhgdib, Coro1a, Usp39, Vezt,
Cideb, Itm2b, Rdh9, Fgfr1, Trmt9b, Rpl30, Nrde2, Slc29a1, Rpsa, Cep70, Zmat2, AW146154, Mcoln1, H2-DMb2, Supv3l1, Sh3bp2, Rpl14, Mtr, Rbm4b, Cdkn2b, Il27, Serinc5, Nectin2, Eef2, Ugt2b36,
G6pc1, Pi4kb, Mbnl2, Sumf1, Zbtb20, Gfap, Copa, Il4, Mphosph8, Polm, Ccdc50, C3ar1, Atxn7l3b, Prpf8, Timm9, Zfp830, Pes1, Dnaaf5, Tomm20, Def8, Zfp182, Txnip, Upp2, Abcc2, Pla2g6,
Trim26, Cep120, Ino80b, Dock10, Ttc24, Vhl, Mbtd1, Ugt2b34, Reep5, Ttc32, Sema4d, Pank3, Ubac2, Pdcd4, Snhg16, Ndel1, Ints12, Zbtb7c, Eif6, Calm3, Cln8, Gprc5c, Nopchap1, Ier5, Nkiras2,
Polr2k, Btaf1, Pdcl, Fam76a, Bckdha, Hes1, Sipa1l1, Arhgap1, Wdr37, Rbm42, Pdlim5, Imp4, Pld4, Blzf1, Cenpp, Pipox, Zcwpw1, Ptgis, Birc6, Zfp292, Med6, Pglyrp2, Apoo, Thoc6, Apba3,
Mid1, Akr1c14, Nsun4, Trmt112, Zfp953, Rps24, Pctp, Luc7l, Cfh, Pdss1, Sel1l3, Atp5mc1, Bin3, Atpsckmt, Mocs1, Gtf2a1, Eps15, Dync2h1, Racgap1, Dhx32, Wdpcp, Prpf6, Gba1, Agap2, Tsen34,
Sh3gl1, Pdcd10, Rasl11b, Nsun3, Zfp524, Hook2, Cenpk, Prr11, Lmbr1, Prrc1, Uck2, Gde1, Gspt1, Smc2, Cab39, E2f5, Wrnip1, Acin1, Pih1d2, Exosc9, Zfp551, Mark3, Ugt2b35, Uchl4, Nasp,
Srpk2, Surf6, Sh3bgrl, Hbs1l, Idh3g, Gadd45b, Itga1, Tpm3, G6pc3, Egln3, Rexo2, Trmt11, Septin9, Mrps10, Cps1, Rbm17, Tnfsf13b, Tbkbp1, Phf23, Gpam, Hmgb1, Wdfy4, Slc6a6, Tex2, Ero1b,
Nat10, Itpkb, Stx4a, Gas1, Ncln, Irf3, Zfp94, Slc23a2, Foxp1, Napa, Cd68, Fmo1, Stard10, Ppp1r15b, Dhtkd1, Dbi, Vps39, Yju2, Elp1, Dph5, Wfdc17, Nuak2, Snapin, Slamf9, Zfp235,
Mat1a, Sec14l1, Pdhx, Eepd1, Nr1h2, Ugt3a1, Gm10382, Sema4c, Zbtb7a, Rps25, Ddc, Mre11a, Cebpg, Clec4b1, Psmb1, Dctpp1, Spaca6, Ppp2r5a, Diaph1, Ube2h, Zfand4, Polq, Bcr, Bnip2, Mcur1,
Ifih1, Ndufv3, Rsrc2, Rgs19, Utp3, Lyzl4, H2ac12, Zfp169, Tmem39a, Ajm1, Ranbp2, Cenpl, Dram2, Tnfrsf13b, Hmgcr, Galt, Hs6st1, Upf2, Adnp2, Rpl41, Esd, Cinp, Slc38a7, Tmem116, Rbm39,
Rps3, Ppp2r3c, Utp6, Comt, Psmd5, Abhd15, Rfc4, Asgr2, Epg5, Zfp120, Polr2b, Slc22a7, Ubash3b, Fmc1, Nars1, Ddx31, Ccnyl1, Eeig2, Amt, Mfap1b, Atp6v0c, Cog1, Zfp457, Ywhag, Acly,
Timm23, Atf6, Abcb1a, Fgfr4, Nsa2, Foxo3, Hpd, Tardbp, Kansl1, Sarm1, Arl15, Pttg1ip, Fam32a, Atp9a, Rangap1, Amotl2, Lmo7, Skp2, Fkbp2, Ifi207, Nsmf, Mup21, Usf2, Ice1, Atp1b1,
Wdr83, Fbxw7, Sephs2, Sult1c2, Stat5a, Ascc3, Fcna, Galnt10, Irf5, Uggt2, Utp18, E2f3, Hadha, Prr13, Arl2, Agfg2, Cul2, Mrpl52, Sash1, Smagp, Dapk3, Tlcd2, Pcsk6, Gdpd5, Phf11b,
Fxr2, Eif5a, Rab44, Gm38303, Spef1l, Endog, Crocc, Leprot, Aco2, Dynlrb1, Asnsd1, Ndufv1, Zdhhc12, Lmo2, Slc39a6, Stmn1, Cic, Atp7b, Anapc10, Cav3, Mrpl21, Sclt1, Fas, Kdm5d, Ahctf1,
Miip, Ssb, Ahcy, Kbtbd7, Hnrnpu, Ube2q1, Cct5, Ppp1r3b, Kras, Gsto2, Ndufs2, Uros, Pafah1b3, Jak1, Mrs2, Sf3b2, Phykpl, F8a, Lpar6, Mnat1, Zfp790, Med8, Tor1aip1, Fam193b, Stpg1,
Ifi47, Kctd12, Pcna, Iigp1c, Lrmda, Tmem67, Arl8a, Acat3, P2rx7, Fh1, Alg6, Ldlr, Dph7, Sting1, Tdp2, Tnfaip1, Uqcrc1, Rcc1, Lbp, Xpnpep3, Ccdc174, Chek2, Mpc1, Maml1, Rnf38,
Fbxo42, Vps50, Tank, Eif4b, Hars1, Dgat1, Nprl2, Mbl1, Gys2, Acacb, Asf1b, Mpz, Elk4, Prpf4, Trpt1, Bms1, Rab40c, Amd1, St3gal4, Cdca5, Eif3d, Znrf1, Nipal3, C4b, Snx15,
Gpr35, Fam168a, Etfrf1, Sdccag8, Pcca, Arhgef11, Pold4, Tent5b, Slc16a14, Leng1, Zfp638, Crkl, Bco2, Rpl36a, Rufy1, Tmem94, Srf, Cwf19l2, Flt3l, Srsf11, Mrps12, Amfr, Gm20479, Sec23b, Banf1,
Agl, Drosha, Pigu, Spry4, Gfm1, Slc39a9, Tex261, Prss43, Rab1a, Mms19, Rnf5, Slc49a4, Map3k6, Npc1, Tmem131, Czib, Caap1, Dnajb6, Abtb2, Mob3a, Carm1, Emc3, Dclre1b, Sass6, Crybb3,
Usf3, Ugt1a6b, Vps13d, Rnf11, Atp6v1h, Tmem169, Dnajc22, Pagr1b, Kpna6, Aurkaip1, Esyt1, Mrpl3, Kxd1, Fus, Zbtb22, Hyi, Ampd2, Tmem107, Fos, Ctu1, Cyp3a13, Ccnq, Cd81, Tkfc, Fam111a,
Kng2, Ing4, Rrp15, Aldh1a1, Sbds, Crcp, Mospd1, Bbs9, Map3k11, Shisa5, Rpl39, Gm10644, Mblac1, Neil2, Malsu1, Zfp51, Ncor2, Cirbp, Bicdl1, Myh9, Pdlim2, G3bp1, Ercc6l2, Selenoo, Chmp4b,
Rab28, Brip1, Vps45, Fanca, Rabl2, Lsr, Eme1, Rab5b, Eipr1, Gucd1, Sec11a, Lamb3, Scaf1, Nudt21, Sdc1, Fam185a, Tie1, Ktn1, Med4, Eva1a, Vta1, Lysmd4, Tln1, Mtmr6, Aox1,
C1rl, Gtse1, Brix1, Resf1, Gk, Zfp945, St3gal5, Abl1, Hspb8, Eif4ebp3, Zfp217, Traip, Cryz, Vps26a, Wipi2, Pyroxd1, Tgtp1, Trak1, Chmp5, Soat2, Raph1, Tnfrsf26, Smurf1, Gtpbp4, Mlh1,
Ghdc, Sh3bp1, Zfp58, Zfp947, Cd302, Dazap1, Cox7a2, Zfp444, Actr3, Trp53rkb, Rpl26, Polr3d, Mkln1, Fzd1, Ccdc186, Tomm22, Uqcc1, Wiz, Exoc5, Serinc3, Tmed1, Cd274, Ifngr1, Ccnt1, Zfp180,
Rnd1, Ap4e1, Fzd5, Gapdhrt, Eif1ad, Dctn6, Lmna, Med13, Erc1, Kdsr, Zdhhc4, Ndufa3, Slc35b2, Cct3, Ppcs, Map3k14, Apip, Wdr53, Slc35b1, Sardh, Myo9a, Reep3, Slc60a1, Inhca, Zfp229,
H2ac25, Zfp703, Rnf139, Rab5c, Ndufs1, Sec31a, Lrrc49, Pheta1, Maf, Atf7ip, Cyp2c38, Rnf10, Id1, Pdk2, Wdr89, Zfp677, Ccdc86, Cdca4, Slco1a7, Jarid2, Scfd2, Znhit1, Chchd10, Slc4a9, Hdhd3,
Heatr6, Cox20, Idh1, Ahcyl1, Kif13a, Eif2a, Inpp4a, Mthfsd, Cfap20, Sppl2a, Cipc, Nme5, Prn, Ccdc83, E2f1, P2ry6, Adh4, Crip2, Wdr18, Timm50, Smu1, Tmem222, Aldh3a2, Bola2, Whamm,
Cox7a2l, Sult1d1, Wsb1, Mtmr4, Rpl23, Rsu1, Dnajc13, Nr1h3, Acer3, Prdx3, Rbm25, Ccny, Fam72a, C1rb, Mesd, Ip6k2, Mrpl1, Uvrag, Zyg11a, Trim47, 5730522E02Rik, Sumo1, Spink10, Stx16, Ptbp1,
Gpatch1, Smim11, Adgra3, Sf3b6, Ddx56, Vamp5, Wasf2, 1700064H15Rik, Tbc1d7, Eva1c, Ndufa9, Cog4, Omp, Slc25a29, Slc39a4, Uroc1, Cope, Tmed4, Fdxr, Igf2, Gpr18, Mon1a, E030025P04Rik, Dmgdh, Cers6,
Anapc13, Hpgd, Asl, Dnajb11, Tlr6, Plekha4, Catsperg1, Kng1, Txn1, Trmt5, Nsun5, Taf9, Trim45, Adck5, Pstk, Eif2s1, Park7, Parvb, Tgm1, Gtpbp6, Sf3a2, Nmi, Cox10, Anapc4, Ppp6r3,
Gpn3, Pradc1, Kdelr1, Eef1a1, Lrrc24, Chmp2a, Arhgap30, Ubn2, Amigo3, Tlr11, Slc25a22, 2310057M21Rik, Inava, Sdf2, Itga6, Fkbp3, Cnppd1, Fcgr4, Slc38a9, Rab1b, Tbl3, Pin4, Odad4, Stx5a, Mettl17,
Bcl2l2, Tlr1, Map3k21, Washc2, Mrtfa, Khdc4, Mroh1, Tceanc2, Rtel1, Snx29, Rnf144b, Lta4h, Arnt, Pebp1, Cyp3a25, Virma, A1cf, Sumo3, Mcts2, Cacybp, Gm43302, Sugct, Scara5, Csrp1, Ciao2a,
Ccdc6, Gbp2b, Crnkl1, Tbrg1, Dnpep, Cyp7b1, Vps72, Cybc1, Galr3, Ppt2, Ruvbl1, Vars2, Pdp2, Tada1, Cdc20, Tgtp2, Adcy10, Rad50, Kmt2e, Nif3l1, Gbe1, H2aj, Lrrk1, Adtrp, Chpt1,
Eif2b4, Tmprss6, Taf1a, Vps51, Slc3a2, Tor2a, Gtf2f1, Eea1, H2ac8, Dctn5, Scnn1g, Nicn1, Zfp623, Rpl17, Cep350, Antxr2, Bdp1, Shroom3, Rexo1, Rasa1, Srsf7, Rom1, Anks1, Fitm2, Ppia,
Abca1, Celf2, Mrps16, Ahcyl2, Ciao3, Zfp263, Comtd1, Hexim2, Tex14, Toe1, Zbtb24, Psma4, Rnh1, Senp5, Wbp11, Psmf1, Gck, Fbxl12, Tfrc, Zfp160, Itgb3bp, Rab11fip1, Cdk12, Tmem9, Cltc,
Rps27, Adsl, Ect2, Kdm7a, Kctd9, Ttc19, Fam227a, Npr1, Dtx1, Tpmt, Ska2, Gga2, Ttr, Rxrb, Katnb1, Cenpu, Gipc1, Tmem242, Kif20b, Ubox5, Map3k8, Ptpru, Zcchc8, Ticrr, Syne3,
Acadm, Slc22a4, Ino80d, Marchf8, Sil1, Mllt10, Rpl36, Ehd1, Mn1, Apol7a, Pex7, Ncald, Mrps9, Hgd, Foxp4, Chp1, Prkag2, Gm44503, Zfp40, Ttc23, Rbbp5, Cyp4f13, Rpp30, Tmco6, Fbxl17,
Isoc2a, Rps18, Slc22a1, Trpv2, Cxcl1, Dennd2c, Socs3, Utp20, Niban2, Cadps2, Ssmem1, Fam53b, Ddx59, Asb15, Ado, Uqcrq, Herc2, Ankrd17, Rpgrip1, Gm10719, Tle1, Zc3hav1, Slc41a1, Uqcc4, Akr1c13,
Ppp2r5d, Mapk6, Epo, Parvg, Nme7, Becn1, Lats2, Top1mt, Rorc, Klf7, Cacul1, Cdh24, Scnm1, Fam216a, Gstm1, Gm28047, Cyp2a12, Gtpbp2, Ccdc117, Rasgrp2, Fosl2, Ints8, Mink1, 3300002I08Rik, Vps16,
Churc1, Pdhb, Bltp1, Mettl25b, Mynn, Cdkl4, Rabl6, Cdk17, Slc23a1, Selenop, Glyctk, Rps6kc1, Acsl1, Zfp426, Mppe1, Fezf1, Prkce, Pdcd11, Zc3h12c, Fancc, Trf, Orc1, Cep104, H2bc18, Dennd6b,
Kdm3a, Cwc27, Foxa2, Spcs3, 6330409D20Rik, Irf8, Samd9l, Akr1c20, Sft2d2, Nup54, Tmem218, Cers2, Ptov1, Rapgef1, Cd53, C8g, Etnk2, Tmppe, Ankrd13a, Ugt1a1, Bub3, Pigl, Arrdc1, Chd1l, Psenen,
Cyp51, Kdm1b, Prrc2a, Usp21, Ndufb2, Ghitm, Smarcd2, Zfp689, Exoc7, Dap3, Elovl6, Tjp2, Slc35d1, Atp5mf, Angel2, Thnsl1, Atg2b, Etfb, Bank1, Bmp2k, Dhx57, Traf4, Zkscan4, Lamtor2, Ercc2,
Acaca, Tpk1, Sat2, Etnppl, Dnaaf19, Pml, N4bp1, Slfn8, Stk24, Acot8, Anp32e, Pcmt1, Mup18, Cdkn2aip, Atad1, Ptger2, Aass, Slc27a5, Serpind1, Fxyd1, Nop58, Samsn1, Dhx16, Traf7, Clec4a3,
Ccdc68, Usp4, Traf3ip2, Tsen2, Fem1b, Fgf1, Eif4g1, Pf4, Emsy, Hspa4, Irs3, Fam227b, Polr2g, Slc2a5, Synpo, Hspbap1, Slco1b2, Pklr, Cdadc1, Mst1, Ccm2, Timd2, Carf, Plekhg3, Ric8b,
Tmem115, Camk1d, Gm14548, Usp6nl, Paqr5, Rpl7, Arhgap23, Zfp512, Itgb5, Haspin, Rps15a, Homer1, Oas1b, Fkbpl, Parp14, 2310061I04Rik, Adprm, Cmss1, Mad2l1bp, Igtp, Gm28557, Tcaim, Zfp652, Arhgap11a, Cyp2d9,
Ces1f, Tmem167, Dclre1c, Rnf185, Hsd3b7, D630039A03Rik, Mbd3, Ints11, Aasdh, Nit2, Rabgap1l, Hars2, Alg2, Map2k6, Crlf3, Tmub2, Laptm5, Rnf111, Vkorc1l1, Hfe, Zbtb12
